Gene list: TG(22:1(13Z)/22:2(13Z,16Z)/o-18:0)
Species: Homo sapiens
Database: Harmonizome dataset HMDB Metabolites of Enzymes
Link: http://www.hmdb.ca/metabolites/HMDB51764
Set type: metabolite
Association: protein-metabolite associations by manual literature curation
Measurement: association by literature curation

Genes (34):
- APOA1 (apolipoprotein A1)
- APOA4 (apolipoprotein A4)
- APOA5 (apolipoprotein A5)
- APOB (apolipoprotein B)
- APOC3 (apolipoprotein C3)
- APOE (apolipoprotein E)
- CD36 (CD36 molecule (CD36 blood group))
- CEL (carboxyl ester lipase)
- CES1 (carboxylesterase 1)
- CETP (cholesteryl ester transfer protein)
- CPT1A (carnitine palmitoyltransferase 1A)
- CPT1B (carnitine palmitoyltransferase 1B)
- CPT2 (carnitine palmitoyltransferase 2)
- DGAT1 (diacylglycerol O-acyltransferase 1)
- DGAT2 (diacylglycerol O-acyltransferase 2)
- LIPA (lipase A, lysosomal acid type)
- LIPC (lipase C, hepatic type)
- LIPE (lipase E, hormone sensitive type)
- LIPF (lipase F, gastric type)
- LIPG (lipase G, endothelial type)
- LPL (lipoprotein lipase)
- MGLL (monoglyceride lipase)
- MOGAT1 (monoacylglycerol O-acyltransferase 1)
- MOGAT2 (monoacylglycerol O-acyltransferase 2)
- MOGAT3 (monoacylglycerol O-acyltransferase 3)
- MTTP (microsomal triglyceride transfer protein)
- P4HB (prolyl 4-hydroxylase subunit beta)
- PLB1 (phospholipase B1)
- PNLIP (pancreatic lipase)
- PNLIPRP1 (pancreatic lipase related protein 1)
- PNLIPRP2 (pancreatic lipase related protein 2 (gene/pseudogene))
- PNPLA3 (patatin like domain 3, 1-acylglycerol-3-phosphate O-acyltransferase)
- PNPLA4 (patatin like domain 4, phospholipase and triacylglycerol lipase)
- SLC27A1 (solute carrier family 27 member 1)
